Organism: Escherichia coli K-12
Source: Gene Ontology annotations
Aspect: molecular function
Evidence codes: IEA electronic annotation

Genes annotated directly (1):
- pgpB (phosphatidylglycerophosphatase B): enables, IEA

GO term: phosphatidate phosphatase activity
Catalysis of the reaction: a 1,2-diacylglycerol 3-phosphate + H2O = a 1,2-diacyl-sn-glycerol + phosphate.
Identifier: GO:0008195
Synonyms: phosphatidate phosphohydrolase activity
Parent terms: is a lipid phosphatase activity
